# negative regulation of dense core granule exocytosis

Organism: Rattus norvegicus
Source: Gene Ontology annotations
Aspect: biological process
Evidence codes: IDA direct assay; IMP mutant phenotype

Any process that stops, prevents or reduces the frequency, rate or extent of dense core granule exocytosis.

Genes annotated directly (2):
- Syt4 (synaptotagmin 4): involved in, IMP PMID:20303854
- Trim9 (tripartite motif-containing 9): involved in, IDA PMID:11524423

Identifier: GO:1905414
Synonyms: down regulation of dense core granule exocytosis; down regulation of dense core vesicle exocytosis; down-regulation of dense core granule exocytosis; down-regulation of dense core vesicle exocytosis; downregulation of dense core granule exocytosis; downregulation of dense core vesicle exocytosis
Parent terms: is a negative regulation of calcium ion-dependent exocytosis; is a regulation of dense core granule exocytosis
Regulates: negatively regulates dense core granule exocytosis
